ACY-775
Homo sapiens, Probes & Drugs

Targets (4):
- HDAC6 (histone deacetylase 6): biochemical pActivity 8.12; cellular pActivity 8.12
- HDAC2 (histone deacetylase 2): biochemical pActivity 5.59
- HDAC3 (histone deacetylase 3): biochemical pActivity 4.95
- HDAC1 (histone deacetylase 1): biochemical pActivity 5.67
